nuclear RNA surveillance (GO:0071027)
Drosophila melanogaster, FlyEnrichr library GO Biological Process GeneRIF Predicted zscore

Set type: genes predicted for the term from their co-expression with genes already linked to it

Genes (21):
- spd-2 (spindle defective 2)
- yem (yemanuclein)
- gwl (greatwall)
- polybromo (polybromo)
- dup (double parked)
- Pcl (Polycomblike)
- Mcm2 (Minichromosome maintenance 2)
- Tudor-SN (Tudor staphylococcal nuclease)
- woc (without children)
- asp (abnormal spindle)
- CycE (Cyclin E)
- elg1 (enhanced level of genomic instability 1)
- nopo (no poles)
- Cenp-C (Centromeric protein-C)
- CoRest (CoRest)
- Rbf (Retinoblastoma-family protein)
- feo (fascetto)
- Incenp (Inner centromere protein)
- mod(mdg4) (modifier of mdg4)
- Sas-4 (Spindle assembly abnormal 4)
- nito (spenito)
